# GOBP_SECRETORY_GRANULE_ORGANIZATION

Organism: Homo sapiens
Source: MSigDB 2026.2.Hs, GO biological process

secretory granule organization

Members (65):
DTNBP1, SLC35D3, AGFG2, HID1, F2R, SPPL2C, PLN, PDCL2, AP1M1, ACTL9, VPS13B, BLOC1S1, BAIAP3, AP3S2, CHN2, PTPRN, BLOC1S2, AP1B1, AP3M1, OSBP, MYCBPAP, CCDC136, SPACA1, AP1S1, BLOC1S3,
ZPBP, IZUMO3, ZPBP2, RFX2, SNX19, UNC13D, TMPRSS12, RAB38, AP1G1, LYST, AP3S1, VPS33B, CCDC38, AP3D1, KCNE1, GARIN1A, CYLC1, ACRBP, AP3B1, AP1S2, HPS3, BLOC1S6, GARIN1B, SRGN, ACTL7A,
CFAP65, KNL1, PAFAH1B1, HPS1, HPS5, ABCA1, SOX30, AGFG1, AP1S3, SPINK2, HPS6, HPS4, F2RL3, PFN4, SLC9A8

Exact source: GO:0033363
